Organism: Homo sapiens
Source: DisGeNET, all sources
Class: Finding

Score 0.1 to 0.3 (117):
ACADL, ACTA1, ACY1, ANG, SLC25A4, ANXA11, FXYD2, CCND1, CFAP410, CAPN3, CCNF, CHAT, CHRNA1, CHRND, CLCNKB, COL6A1, COL6A2, COL6A3, COL12A1, COL13A1, DAO, DCTN1, EGF, EPHA4, ERBB4,
FKTN, FUS, GLE1, HADHA, HADHB, HNRNPA1, ITGA7, KCNJ1, LAMB2, MEN1, MTM1, MYH2, MYH7, MYL1, MYL2, MYO9A, NEB, NEFH, NEK1, PFN1, PLEC, POLG, PON1, PON2, PON3,
PRPH, RANBP2, RYR1, ATXN2, SDHA, SDHB, SDHD, SLC12A1, SLC12A3, SLC18A3, SLC25A1, SNAP25, SOD1, VAMP1, TK2, TPM2, TPM3, TTN, VCP, FGF23, TAF15, COLQ, PLA2G6, SQSTM1, AIFM1,
HACD1, VAPB, MATR3, FIG4, DNAJB6, ABCB6, OPTN, KLHL41, POMT1, PPARGC1A, LDB3, UNC13A, ATP13A2, TARDBP, PIGN, PNKD, CHMP2B, ACAD9, TBK1, DSE, POMT2, UBQLN2, MAP3K20, TREM2, CNNM2,
POMGNT1, GLT8D1, LMOD3, SELENON, AARS2, SLC5A7, FKRP, COA8, ORAI1, PRRT2, SYT2, C9orf72, CAVIN1, AGRN, CHCHD10, SDHAF1, CRPPA

Disease: Generalized Muscle Weakness, CTCAE
UMLS: C4552811
